GO term: inositol monophosphate 4-phosphatase activity
Species: Homo sapiens
Database: Gene Ontology annotations
Description: Catalysis of the reaction:1D-myo-inositol 4-phosphate + H2O = myo-inositol + phosphate.
Identifier: GO:0052833
Parent terms: is a inositol monophosphate phosphatase activity
Aspect: molecular function
Evidence codes: EXP inferred from experiment; IEA electronic annotation

Genes annotated directly (3):
- IMPA1 (inositol monophosphatase 1): enables, EXP PMID:17068342; IEA
- IMPA2 (inositol monophosphatase 2): enables, EXP PMID:17068342; IEA
- INPP5F (inositol polyphosphate-5-phosphatase F): enables, IEA
